# paraplegia

Organism: Xenopus laevis
Source: Alliance of Genome Resources disease annotations
Evidence codes: IEA electronic annotation

Severe or complete loss of motor function in the lower extremities and lower portions of the trunk. This condition is most often associated with SPINAL CORD DISEASES, although BRAIN DISEASES; PERIPHERAL NERVOUS SYSTEM DISEASES; NEUROMUSCULAR DISEASES; and MUSCULAR DISEASES may also cause bilateral leg weakness.

Associated genes (2):
- dars1.S (aspartyl-tRNA synthetase 1 S homeolog): implicated via orthology, IEA based on DARS1 (Hsa)
- dars1.L (aspartyl-tRNA synthetase 1 L homeolog): implicated via orthology, IEA based on DARS1 (Hsa)

Further genes annotated to more specific terms (118):
abhd16a.L, abhd16a.S, aldh18a1.L, als2.L, als2.S, amfr.L, amfr.S, ampd2.S, ap4b1.L, ap4e1.S, ap4m1.S, ap4s1.L, arl6ip1.L, arl6ip1.S, atl1.L, atl1.S, atp5mc3.L, atp5mc3.S, b4galnt1.L, b4galnt1.S, bscl2.L, bscl2.S, c4h19orf12.S, capn1.L, capn1.S,
cyp2u1.L, cyp7b1.L, ddhd1.L, ddhd1.S, ddhd2.L, dstyk.L, dstyk.S, entpd1.L, entpd1.S, erlin2.L, erlin2.S, fa2h.L, fa2h.S, fars2.L, ficd.L, ficd.S, gba2.S, gjc2.L, gjc2.S, hspd1.L, hspd1.S, iba57.S, kif1a.L, kif1a.S, kif1c.S,
kif5a.L, kif5a.S, kpna3.L, kpna3.S, l1cam.S, l2hgdh.L, mag.L, mag.S, mars1.L, mars1.S, mars2.L, nfu1.L, nfu1.S, nipa1.L, nt5c2.L, nt5c2.S, opa3.L, opa3.S, pcyt2.L, pi4ka.L, pi4ka.S, plp1.L, plp1.S, pnpla6.L, pnpla6.S,
reep1.L, reep1.S, reep2.L, reep2.S, rnf170.L, rnf170.S, rtn2.L, rtn2.S, selenoi.L, selenoi.S, slc1a4.L, slc33a1.L, slc33a1.S, snapc4.L, sod1.L, sod1.S, spart.L, spast.L, spast.S, spg11.L, spg21.L, spg21.S, spg7.L, sptan1.L, sptan1.S,
sptssa.L, sptssa.S, tbcb.L, tbcb.S, tecpr2.L, tfg.L, tfg.S, tmem63c.L, ubap1.L, ubap1.S, uchl1.L, uchl1.S, vamp1.L, vamp1.S, vps37a.L, vps37a.S, washc5.S, zfyve26.L

Identifier: DOID:607
Synonyms: ataxic paraplegia; Cerebral Paraplegia; Flaccid Paraplegia; lower paraplegia; Paralysis, Legs; Paralysis, Lower Extremities
Parent terms: is a central nervous system disease; is a Paralysis
Child terms with annotated genes: hereditary spastic paraplegia (118)
